Compounds and their targets, DGIdb
Organism: Homo sapiens

IBUPROFEN LYSINE: PTGS1 (inhibitor; ChEMBL); PTGS2 (inhibitor; ChEMBL)
SUPROFEN: PTGS1 (inhibitor; ChEMBL, GuideToPharmacology, TEND, TdgClinicalTrial); PTGS2 (inhibitor; ChEMBL, GuideToPharmacology, TEND, TdgClinicalTrial)
FR122047: PTGS1 (inhibitor; GuideToPharmacology)
SC-236: PTGS1 (inhibitor; GuideToPharmacology); PTGS2 (inhibitor; GuideToPharmacology)
GW406381: PTGS1 (inhibitor; GuideToPharmacology); PTGS2 (inhibitor; GuideToPharmacology)
(R)-ARN2508: PTGS1 (inhibitor; GuideToPharmacology); PTGS2 (inhibitor; GuideToPharmacology); FAAH (inhibitor; GuideToPharmacology)
BROMFENAC: PTGS1 (inhibitor; GuideToPharmacology, TEND, TdgClinicalTrial); PTGS2 (TEND, TdgClinicalTrial)
(Z)-16-NONADECENOIC ACID: PTGS2 (DTC)
(R)-IBUPROPHEN: PTGS2 (DTC)
Coxibs: PTGS2 (PharmGKB)
OMEGA-3 FATTY ACIDS: PTGS2 (PharmGKB)
antiinflammatory and antirheumatic products, non-steroids: PTGS2 (PharmGKB); SOD2 (PharmGKB); PTGS1 (PharmGKB)
TIAPROFENIC ACID: PTGS2 (TEND, TTD, TdgClinicalTrial); BRCA1 (DTC)
TOLMETIN: PTGS2 (TEND, TTD, TdgClinicalTrial); PTGS1 (TEND, TdgClinicalTrial); MPO (NCI)
ThermoProfen: PTGS2 (TTD)
diclofenac sodium patch: PTGS2 (TTD)
Eicosapentaenoic acid/docosa-hexaenoic acid: PTGS2 (TTD)
FENBUFEN: PTGS2 (TTD)
ketoprofen patch: PTGS2 (TTD)
SC-75416: PTGS2 (TTD)
PMID29130358-Compound-LonimacranthoideVI: PTGS2 (TTD)
FK-3311: PTGS2 (TTD)
IMRECOXIB: PTGS2 (TTD)
RWJ-67657: PTGS2 (TTD); MAPK14 (inhibitor; ChEMBL); MAPK11 (inhibitor; ChEMBL)
GW-406381: PTGS2 (inhibitor; ChEMBL)
PARECOXIB SODIUM: PTGS2 (inhibitor; ChEMBL)
BENZYDAMINE HYDROCHLORIDE: PTGS2 (inhibitor; ChEMBL); PTGS1 (inhibitor; ChEMBL)
DICLOFENAC EPOLAMINE: PTGS2 (inhibitor; ChEMBL); PTGS1 (inhibitor; ChEMBL)
PIRPROFEN: PTGS2 (inhibitor; ChEMBL); PTGS1 (inhibitor; ChEMBL)
FENOPROFEN CALCIUM: PTGS2 (inhibitor; ChEMBL); PTGS1 (inhibitor; ChEMBL)
ALOXIPRIN: PTGS2 (inhibitor; ChEMBL); PTGS1 (inhibitor; ChEMBL)
ACEMETACIN: PTGS2 (inhibitor; ChEMBL); PTGS1 (inhibitor; ChEMBL)
FENCLOFENAC: PTGS2 (inhibitor; ChEMBL); PTGS1 (inhibitor; ChEMBL)
ISOXICAM: PTGS2 (inhibitor; ChEMBL); PTGS1 (inhibitor; ChEMBL)
VALDECOXIB: PTGS2 (inhibitor; ChEMBL, DTC, GuideToPharmacology, PharmGKB, TTD); BIRC5 (NCI)
ETORICOXIB: PTGS2 (inhibitor; ChEMBL, GuideToPharmacology, PharmGKB, TEND, TTD, TdgClinicalTrial)
ETODOLAC: PTGS2 (inhibitor; ChEMBL, GuideToPharmacology, PharmGKB, TEND, TTD, TdgClinicalTrial); PTGS1 (TEND, TdgClinicalTrial); NFE2L2 (DTC)
CARPROFEN: PTGS2 (inhibitor; ChEMBL, GuideToPharmacology, TEND, TTD, TdgClinicalTrial)
CIMICOXIB: PTGS2 (inhibitor; ChEMBL, TTD, TdgClinicalTrial)
APRICOXIB: PTGS2 (inhibitor; ChEMBL, TdgClinicalTrial)
